FLNA
Homo sapiens, miEAA, NPInter mature

microRNAs (25):
- hsa-miR-324-3p
- hsa-miR-199a-5p
- hsa-miR-4268
- hsa-miR-200c-3p
- hsa-miR-23b-3p
- hsa-miR-339-5p
- hsa-miR-331-3p
- hsa-miR-1249-3p
- hsa-miR-16-1-3p
- hsa-miR-199b-5p
- hsa-miR-323a-3p
- hsa-miR-3139
- hsa-miR-615-3p
- hsa-miR-103a-2-5p
- hsa-miR-708-3p
- hsa-miR-27b-3p
- hsa-miR-31-5p
- hsa-miR-28-3p
- hsa-miR-193b-3p
- hsa-miR-744-3p
- hsa-miR-378a-5p
- hsa-miR-423-5p
- hsa-miR-149-3p
- hsa-miR-221-3p
- hsa-miR-23a-3p
